ETOFENAMATE
Homo sapiens, Probes & Drugs

Targets (6):
- CYP1A2 (cytochrome P450 family 1 subfamily A member 2): biochemical pActivity 6.5
- CYP2C19 (cytochrome P450 family 2 subfamily C member 19): biochemical pActivity 5.0
- CYP2C9 (cytochrome P450 family 2 subfamily C member 9): biochemical pActivity 4.9
- LMNA (lamin A/C): biochemical pActivity 7.3
- PTGS1 (prostaglandin-endoperoxide synthase 1): inhibitor
- PTGS2 (prostaglandin-endoperoxide synthase 2): inhibitor
